# MP_ENLARGED_PROSTATE_GLAND_ANTERIOR_LOBE

Organism: Mus musculus
Source: MSigDB 2026.2.Mm, Mammalian Phenotype Ontology

increased size of the rodent prostate lobe that appears as a thin tubular structure, attached to the lesser curvature of the paired seminal vesicles

Members (6):
Akap12, Cyp19a1, Elac2, Nkx3-1, Pten, Tgfb2

Exact source: MP:0009738
